Organism: Rattus norvegicus
Source: Gene Ontology annotations
Aspect: biological process
Evidence codes: IEA electronic annotation; ISO sequence orthology

Genes annotated directly: involved in, IEA; ISO (4):
- Kif20b (kinesin family member 20B)
- Ect2 (epithelial cell transforming 2)
- Rab11a (RAB11a, member RAS oncogene family)
- Arf6 (ARF GTPase 6)

Genes annotated directly: involved in, ISO (4):
- Exoc7 (exocyst complex component 7)
- Nme4 (NME/NM23 nucleoside diphosphate kinase 4)
- Nup62 (nucleoporin 62)
- Rab11fip3 (RAB11 family interacting protein 3)

GO term: positive regulation of mitotic cytokinetic process
Any process that activates or increases the frequency, rate or extent of mitotic cytokinetic process.
Identifier: GO:1903438
Synonyms: up regulation of mitotic cytokinetic process; up-regulation of mitotic cytokinetic process; upregulation of mitotic cytokinetic process
Parent terms: is a regulation of mitotic cytokinetic process; is a positive regulation of mitotic cytokinesis
Regulates: positively regulates mitotic cytokinetic process
